Set: reduced factor viii activity
Species: Homo sapiens
Database: Harmonizome dataset GWASdb SNP-Phenotype Associations
Link: http://jjwanglab.org/gwasdb/gwasdb2/gwasdb2/go_trait/HP:0003125
Set type: phenotype
Association: gene-phenotype associations by manual GWAS curation
Measurement: genetic association by data aggregation from genome-wide association and other genetic association studies

Genes (13):
- ABO (ABO, alpha 1-3-N-acetylgalactosaminyltransferase and alpha 1-3-galactosyltransferase)
- SURF4 (surfeit 4)
- VWF (von Willebrand factor)
- SURF2 (surfeit 2)
- EPB41L4A (erythrocyte membrane protein band 4.1 like 4A)
- ASIC2 (acid sensing ion channel subunit 2)
- STAB2 (stabilin 2)
- ANKRD6 (ankyrin repeat domain 6)
- CDH2 (cadherin 2)
- VAV2 (vav guanine nucleotide exchange factor 2)
- ESR1 (estrogen receptor 1)
- DBH (dopamine beta-hydroxylase)
- NRG1 (neuregulin 1)
